# inositol tetrakisphosphate kinase activity

Organism: Dictyostelium discoideum
Source: Gene Ontology annotations
Aspect: molecular function
Evidence codes: IBA biological aspect of ancestor

Catalysis of the reaction: inositol tetrakisphosphate + ATP = inositol pentakisphosphate + ADP.

Genes annotated directly (2):
- DDB_G0271760 (hypothetical protein): enables, IBA
- DDB_G0281737 (hypothetical protein): enables, IBA

Further genes annotated to more specific terms (1):
ITPK1

Identifier: GO:0051765
Parent terms: is a phosphotransferase activity, alcohol group as acceptor; is a inositol phosphate kinase activity
Child terms with annotated genes: inositol-3,4,5,6-tetrakisphosphate 1-kinase activity (1); inositol-1,3,4,6-tetrakisphosphate 5-kinase activity (1)
